Gene list: positive regulation of smoothened signaling pathway (GO:0045880)
Species: Drosophila melanogaster
Database: FlyEnrichr library GO Biological Process GeneRIF Predicted zscore
Set type: genes predicted for the term from their co-expression with genes already linked to it

Genes (16):
exd, XNP, Cbp80, Cap-D2, egg, Uba2, pzg, Chro, BubR1, arm, pnut, Prp40, wls, alpha-Cat, HDAC1, hpo
